# PROCAINE HYDROCHLORIDE

Organism: Homo sapiens
Source: Harmonizome dataset DGIdb Drug Targets 2026
Set type: drug
Association: protein-drug associations by data aggregation and curation
Measurement: association by data aggregation

Genes (10):
SCN7A, SCN11A, SCN3A, SCN4A, SCN2A, SCN8A, SCN1A, SCN10A, SCN9A, SCN5A

Link: https://dgidb.org/results?searchType=drug&searchTerms=PROCAINE HYDROCHLORIDE
